Organism: Sus scrofa
Source: Gene Ontology annotations
Aspect: molecular function
Evidence codes: IEA electronic annotation

Genes annotated directly: enables, IEA (13):
- ABCC11 (ATP binding cassette subfamily C member 11)
- LOC100517850 (ATP-binding cassette sub-family C member 4-like)
- LOC100738425 (ATP-binding cassette sub-family C member 4)
- LOC100152536 (ATP binding cassette subfamily C member 4 (PEL blood group))
- LOC102167784
- ABCC3 (ATP binding cassette subfamily C member 3)
- ABCC1 (ATP binding cassette subfamily C member 1)
- ABCC2 (ATP binding cassette subfamily C member 2)
- ABCC6 (ATP binding cassette subfamily C member 6)
- LOC100518860
- LOC100153359 (ATP-binding cassette sub-family C member 4-like)
- ABCC10 (ATP binding cassette subfamily C member 10)
- RALBP1 (ralA binding protein 1)

GO term: ABC-type glutathione S-conjugate transporter activity
Catalysis of the reaction: an S-substituted glutathione(in) + ATP + H2O = an S-substituted glutathione(out) + ADP + phosphate + H+.
Identifier: GO:0015431
Synonyms: ATP-dependent glutathione S-conjugate export pump; GS-X pump; MRP1/GS-X pump
Parent terms: is a ABC-type transporter activity; is a sulfur compound transmembrane transporter activity
